GO term: peptidyl-prolyl cis-trans isomerase activity
Species: Candidozyma auris
Database: Gene Ontology annotations
Description: Catalysis of the reaction: peptidyl-proline (omega=180) = peptidyl-proline (omega=0).
Identifier: GO:0003755
Synonyms: cis-trans proline isomerase activity
Parent terms: is a cis-trans isomerase activity; is a catalytic activity, acting on a protein
Aspect: molecular function
Evidence codes: IEA electronic annotation

Genes annotated directly: enables, IEA (14):
B9J08_000648, B9J08_001328, B9J08_002099, B9J08_002409, B9J08_005281, CJI97_000650, CJI97_001276, CJI97_001639, CJI97_001953, CJI97_002290, CJI97_003387, CJI97_003725, CJI97_004178, CJI97_005365
